HP_ELEVATED_LEFT_VENTRICULAR_END_DIASTOLIC_DIAMETER
Homo sapiens, MSigDB 2026.2.Hs, Human Phenotype Ontology

Elevated left ventricular end-diastolic diameter. The LV end-diastolic internal diameter was measured from two-dimensional (2D) images in the parasternal long-axis view, timed with mitral valve closure at the level of the mitral valve chordae. [PMID:25525505]

Exact source: HP:0034307

Members (5):
- NRAP (nebulin related anchoring protein)
- NEXN (nexilin F-actin binding protein)
- C10orf71 (chromosome 10 open reading frame 71)
- RRAGD (Ras related GTP binding D)
- NPPA (natriuretic peptide A)
